Organism: Homo sapiens
Source: ChEA3 tissue library, hematopoietic
Content: genes co-expressed with the factor in samples of this tissue

Co-expressed genes (300):
RPL21P109, BMS1P19, SERBP1P3, GMFBP1, AKR1B1P8, DHX16, RP11-795F19.5, SLC41A3, GBA1, RPL10P15, BMS1P3, ASIC1, UNC5D, LRRC4C, SLCO1B3, MAGEH1, ZBTB41, PROCA1, RPL7P18, TPT1P11, HSD3BP2, MRM2, ZNRD2, MRPS23, TAF5L,
NTN1, NDUFV1, TSC2, SNX32, ULK4P1, TRPC2, MCM10, EIF1B, CEACAM3, ERBIN, TBKBP1, AL023875.1, ZBTB35, TPBG, CYP7A1, AK4P1, RP4-800G7.2, HM13, EMCN, ADGRE1, CASP9, CLTB, SMARCC2, CEP170B, TERF1,
AC006978.6, RP11-536C10.13, BCL2L13, MMD, NOM1, RP11-157D18.2, RP11-305M3.2, HSPA8P1, ARNT, TNKS2, RP11-697H10.1, GLRX3, KASH5, SDHA, PLPPR3, NUMB, DUSP8, RP11-11C20.1, GARRE1, PPFIA1, AC005019.2, DHX34, AADAT, PRCP, SKIDA1,
AC007325.4, RP1-190J20.2, RBM10, MTCP1, SERPINF1, RP4-669P10.19, RAD9A, TCEAL3, TCEANC2, ANKRD13D, RP11-219A15.1, URI1, NEXMIF, RPL23AP35, BHMT, JOSD1, ILKAP, DEAF1, ZNF35, RGP1, CHCHD10, DCTN4, AC245100.1, RPL35AP26, C5orf22,
UTP4, GIGYF2, TM6SF1, BMS1P1, ZBED3, RP11-1109M24.7, TMEM74B, ARPC5, CYLD, ZMAT4, FRG2C, NUP37, DMRT1, CLEC1A, CDC50B, CNKSR1, SERTAD4, PRKXP1, WWC2, RNF7P1, PGS1, CXorf49, CXorf49B, GABRG3, ZSCAN18,
EIF5AP4, MRPL42P6, TPM3P4, RCVRN, RP11-124L9.1, MORN2, SYT13, RP11-546B8.3, RRAS, IPO5, TTC13, MRPL14, CTC-539A10.7, RP11-15H20.8, ADIPOR1P2, EFCAB7, PGM5, FAM106A, TERF2IP, LIPE, RAB29, GPANK1, RP11-809N15.3, MRPS28, KTN1,
GOLGA6L1, CTF1, FXYD6, LNX1, FAM3B, RP11-216M21.1, IGHMBP2, PHF20, RP11-367J7.4, NXF3, COMMD8, RP1-99E18.2, FCGRT, IRF2BP2, ANKRD45, HMGN2P31, MTND1P10, CA13, ANKUB1, CBX4, ATG4C, TOP6BL, NAA35, TSPOAP1, RPL21P112,
KIF2A, RHEBP2, PPP2R5C, PHETA1, CHMP1B, TWIST1, TERF1P3, HNRNPA1P28, AC005786.3, CH17-472G23.2, CCNB1IP1, MTMR4, RPL7AP33, OR1AB1P, BMS1P2, RPS2P4, MAK16, NDUFA5P4, TARS2, ACOX1, SEC22C, SUGT1P3, AC069154.4, RP11-253M7.3, PSTPIP2,
RP11-531F16.3, KRT18P5, ZNF326, SH2D6, RNF7, KLK10, LAMA2, FAXDC2, RNF149, GPR135, RP11-182I10.2, ITPRIPL2, RP11-1118M6.2, ZNF222, APOC4, RP5-1051D14.2, RP11-113C12.8, ZEB2P1, RP5-1004I9.2, RP11-536C10.5, AP002530.2, TUBB3P2, RP11-157L3.3, RP11-132E11.3, CCDC158,
MBNL2, RP11-59E19.3, ESR2, VN1R51P, DCHS2, RP3-455E7.1, SCOC, GOLGA3, CTD-2036J7.1, RP11-462B18.1, AF228730.13, OR7A1P, RPS4XP20, RPS6KB1, EXOSC6, HNRNPA1P29, MYEOV, SEC61B, CFAP144P2, PLCXD1, RP13-644M16.1, RP11-463H24.1, PARGP1, RP11-534L6.3, RPL21P9,
RCC2, BTF3P11, OR5D14, PZP, GCSHP4, TMEM201, FXR2, AC018512.1, RP11-47I22.4, HNRNPH2, METTL21EP, RP2, AC129778.2, KRT27, LRRTM2, BTF3P10, ZFP91-CNTF, AK4, QRSL1P3, DGCR6, MATN1, HDAC9, ZYG11AP1, RP11-652G5.1, AMY1B,
RPL23AP90, B4GALT1, FOXB2, GPT2, OR7A19P, PPP6C, CCDC184, ASB6, CARM1LP, TPM3P6, AMY1A, RP11-51L5.2, SPRR1A, RP11-102M11.1, RPL10AP2, UNC45A, GABBR1, KANK4, AP1B1P1, INPP5F, AP1M2, RPL21P126, RP11-1415C14.3, RP1-13D10.3, PLTP

Transcription factor: RBPJL (recombination signal binding protein for immunoglobulin kappa J region like)
